# chromosome segregation variant karyomeres early emb WBPhenotype:0001077

Organism: Caenorhabditis elegans
Source: WormEnrichr library Phenotypes WormBase 2018
Set type: genes associated with a phenotype

Genes (40):
aspm-1, C03B8.2, cal-6, cap-1, cls-2, cmd-1, cpar-1, cya-2, cyb-1, cyb-2.1, cyb-2.2, eif-2gamma, emb-30, F27D4.3, F59H6.2, hda-1, klp-19, knl-1, knl-2, knl-3, mcm-6, mrpl-35, mrpl-37, npp-12, prp-4,
rpl-22, rpl-35, spdl-1, spt-16, srpa-68, srxa-10, T07F10.5, T24A6.1, W02A11.6, W02F12.1, W05G11.2, Y39B6A.49, ZK1225.7, ZK1248.5, ZK678.3
